# mannosidase activity

Organism: Homo sapiens
Source: miEAA, miRPathDB GO Molecular function mature

microRNAs (1):
hsa-miR-146a-5p
